Disease: Charcot-Marie-Tooth disease type 2A2A
Species: Homo sapiens
Database: Rat Genome Database disease ontology annotations
Description: A Charcot-Marie-Tooth disease type 2 that has material basis in heterozygous mutation in the MFN2 gene on chromosome 1p36.22.
Identifier: DOID:0110155
Synonyms: autosomal dominant axonal Charcot-Marie-Tooth disease type 2A2; autosomal dominant axonal Charcot-Marie-Tooth disease, type 2A2A; CMT2A2A
Parent terms: is a autosomal dominant disease; is a Charcot-Marie-Tooth Disease Type 2A2
Evidence codes: IAGP association of genotype and phenotype; ISS sequence or structural similarity

Genes annotated directly (2):
- MFN2 (mitofusin 2): IAGP from OMIM; IAGP from ClinVar PMID:10508514; IAGP from ClinVar PMID:15549395; 10 more
- DHTKD1 (dehydrogenase E1 and transketolase domain containing 1): IAGP from ClinVar PMID:23141294
